Organism: Danio rerio
Source: Alliance of Genome Resources curated wild-type expression
Aspect: zebrafish anatomy

Genes expressed here (69):
- hmx2 (H6 family homeobox 2): (Pharyngula:Prim-5, RNA in situ) PMID:33077489
- hmx3a (H6 family homeobox 3a): (Pharyngula:Prim-5, RNA in situ) PMID:33077489
- gria2a (glutamate ionotropic receptor AMPA type subunit 2a): (Larval:Protruding-mouth, RNA in situ) PMID:18224707
- nlgn4xa (neuroligin 4 X-linked a): (Hatching:Long-pec, RNA in situ) PMID:20063411; (Pharyngula:Prim-5, RNA in situ) PMID:20063411
- mdga2a (MAM domain containing glycosylphosphatidylinositol anchor 2a): (Hatching:Long-pec, RNA in situ) PMID:25572423
- sox1a (SRY-box transcription factor 1a): (Pharyngula:Prim-5, RNA in situ) PMID:30760481
- gria2b (glutamate ionotropic receptor AMPA type subunit 2b): (Larval:Protruding-mouth, RNA in situ) PMID:18224707
- sim1a (SIM bHLH transcription factor 1a): (Pharyngula:Prim-5, RNA in situ) PMID:24595292; (Hatching:Long-pec, RNA in situ) PMID:33420239
- pax8 (paired box 8): (Segmentation:20-25 somites, RNA in situ) PMID:9671580
- skor2 (SKI family transcriptional corepressor 2): (Pharyngula:Prim-15, RNA in situ) PMID:26896392
- nxph1 (neurexophilin 1): (Pharyngula:Prim-15, RNA in situ) PMID:23880144
- hcrtr2 (hypocretin receptor 2): (Hatching:Long-pec, RNA in situ) PMID:17941721
- en1b (engrailed homeobox 1b): (Pharyngula:Prim-5, RNA in situ) PMID:18680739; (Pharyngula:Prim-5, RNA in situ) PMID:18761336; 3 more
- olig2 (oligodendrocyte lineage transcription factor 2): (Pharyngula:Prim-5, RNA in situ) PMID:18680739
- slc17a6b (solute carrier family 17 member 6b): (Pharyngula:Prim-5, RNA in situ) PMID:18761336
- vsx2 (visual system homeobox 2): (Hatching:Long-pec, RNA in situ) PMID:16723525; (Hatching:Long-pec, RNA in situ) PMID:19425111; 7 more
- scn8aa (sodium channel, voltage gated, type VIII, alpha subunit a): (Hatching:Long-pec, RNA in situ) PMID:18729213; (Pharyngula:Prim-5, RNA in situ) PMID:18729213; 1 more
- s100t (S100 calcium binding protein T): (Hatching:Long-pec, RNA-seq) PMID:41650465
- pcdh17 (protocadherin 17): (Adult, RNA in situ) PMID:25612302
- camkvb (CaM kinase like vesicle associated b): (Pharyngula:Prim-5, RNA in situ) PMID:16450396
- gata2a (GATA binding protein 2a): (Pharyngula:Prim-5, RNA in situ) PMID:30760481; (Pharyngula:Prim-5, RNA in situ) PMID:18680739; 1 more
- mdga1 (MAM domain containing glycosylphosphatidylinositol anchor 1): (Larval:Protruding-mouth, RNA in situ) PMID:25572423
- gria1b (glutamate ionotropic receptor AMPA type subunit 1b): (Larval:Protruding-mouth, RNA in situ) PMID:18224707
- gsx1 (GS homeobox 1): (Pharyngula:Prim-5, RNA in situ) PMID:15533825
- gphna (gephyrin a): (Hatching:Long-pec, immunohistochemistry) PMID:20843816
- dpysl4 (dihydropyrimidinase like 4): (Pharyngula:Prim-5, RNA in situ) PMID:15922676
- gria3b (glutamate ionotropic receptor AMPA type subunit 3b): (Larval:Protruding-mouth, RNA in situ) PMID:18224707
- dab1a (DAB adaptor protein 1a): (Pharyngula:Prim-5, RNA in situ) PMID:22364494
- gata3 (GATA binding protein 3): (Pharyngula:Prim-5, RNA in situ) PMID:18680739; (Pharyngula:Prim-5, RNA in situ) PMID:30760481; 2 more
- gria4a (glutamate ionotropic receptor AMPA type subunit 4a): (Larval:Protruding-mouth, RNA in situ) PMID:18224707
- slc6a5 (solute carrier family 6 member 5): (Hatching:Long-pec, RNA in situ) PMID:17941721; (Pharyngula:Prim-15, RNA in situ) PMID:30760481; 1 more
- sox1b (SRY-box transcription factor 1b): (Pharyngula:Prim-5, RNA in situ) PMID:30760481
- sb:cb11 (sb:cb11): (Segmentation:26+ somites, RNA in situ); (Pharyngula:Prim-5, RNA in situ); 1 more
- vldlr (very low density lipoprotein receptor): (Pharyngula:Prim-5, RNA in situ) PMID:22364494
- ckbb (creatine kinase, brain b): (Pharyngula:Prim-5, RNA in situ) PMID:11731259
- cadm1a (cell adhesion molecule 1a): (Hatching:Long-pec, RNA in situ) PMID:18095341
- dpysl3 (dihydropyrimidinase like 3): (Pharyngula:Prim-5, RNA in situ) PMID:23929741
- syn2b (synapsin IIb): (Pharyngula:Prim-5, RNA in situ) PMID:25239370
- dbx1a (developing brain homeobox 1a): (Pharyngula:Prim-5, RNA in situ) PMID:24462977
- nos1 (nitric oxide synthase 1 (neuronal)): (Hatching:Long-pec, immunohistochemistry) PMID:21159953; (Larval:Protruding-mouth, immunohistochemistry) PMID:21159953
- cadm2b (cell adhesion molecule 2b): (Hatching:Long-pec, RNA in situ) PMID:18095341
- lhx1a (LIM homeobox 1a): (Pharyngula:Prim-5, RNA in situ) PMID:33077489; (Segmentation:14-19 somites, RNA in situ) PMID:19176587
- tal1 (T-cell acute lymphocytic leukemia 1): (Segmentation:14-19 somites, RNA in situ) PMID:18680739; (Pharyngula:Prim-5, RNA in situ) PMID:18680739; 2 more
- evx2 (even-skipped homeobox 2): (Pharyngula:Prim-5, immunohistochemistry) PMID:26896392; (Pharyngula:Prim-15, immunohistochemistry) PMID:26896392; 1 more
- gad1b (glutamate decarboxylase 1b): (Pharyngula:Prim-5, RNA in situ) PMID:18761336; (Pharyngula:Prim-5, RNA in situ) PMID:20610488; 1 more
- lhx3 (LIM homeobox 3): (Segmentation:14-19 somites, RNA in situ) PMID:18680739; (Pharyngula:Prim-5, RNA in situ) PMID:18680739
- nkx2.2a (NK2 homeobox 2a): (Pharyngula:Prim-5, RNA in situ) PMID:24631215
- gria1a (glutamate ionotropic receptor AMPA type subunit 1a): (Larval:Protruding-mouth, RNA in situ) PMID:18224707
- chrna3 (cholinergic receptor, nicotinic, alpha 3): (Pharyngula:Prim-5, RNA in situ) PMID:32948826
- reln (reelin): (Pharyngula:Prim-5, RNA in situ) PMID:22364494
- nkx1-2b (NK1 homeobox 2b): (Pharyngula:Prim-15, RNA in situ) PMID:30760481
- gphnb (gephyrin b): (Hatching:Long-pec, immunohistochemistry) PMID:20843816
- lbx1a (ladybird homeobox 1a): (Segmentation:14-19 somites, RNA in situ) PMID:34411410
- pax2a (paired box 2a): (Segmentation:10-13 somites, RNA in situ) PMID:27339293; (Pharyngula:Prim-5, RNA in situ) PMID:20146251; 8 more
- syn1 (synapsin I): (Pharyngula:Prim-15, RNA in situ) PMID:25239370
- dpysl2b (dihydropyrimidinase like 2b): (Pharyngula:Prim-5, RNA in situ) PMID:23929741
- evx1 (even-skipped homeobox 1): (Segmentation:14-19 somites, RNA in situ) PMID:19176587; (Segmentation:14-19 somites, RNA in situ) PMID:11091087; 6 more
- pcdh19 (protocadherin 19): (Adult, RNA in situ) PMID:25612302
- syn3 (synapsin III): (Pharyngula:Prim-15, RNA in situ) PMID:25239370
- nkx6-1 (NK6 homeobox 1): (Pharyngula:Prim-5, RNA in situ) PMID:24768892; (Pharyngula:Prim-5, RNA in situ) PMID:18680739
- tbx2b (T-box transcription factor 2b): (Pharyngula:Prim-15, RNA in situ) PMID:10331981; (Pharyngula:Prim-15, RNA in situ) PMID:11688558
- gad2 (glutamate decarboxylase 2): (Pharyngula:Prim-5, RNA in situ) PMID:18761336
- cadm1b (cell adhesion molecule 1b): (Hatching:Long-pec, RNA in situ) PMID:18095341
- anos1a (anosmin 1a): (Pharyngula:Prim-5, RNA in situ) PMID:10585565
- clstn1 (calsyntenin 1): (Pharyngula:Prim-5, RNA in situ) PMID:25009257
- slc17a6a (solute carrier family 17 member 6a): (Pharyngula:Prim-5, RNA in situ) PMID:18761336
- vsx1 (visual system homeobox 1 homolog, chx10-like): (Pharyngula:Prim-5, RNA in situ) PMID:18680739; (Pharyngula:Prim-5, RNA in situ) PMID:26056227; 3 more
- irx3a (iroquois homeobox 3a): (Pharyngula:Prim-5, RNA in situ) PMID:24768892; (Pharyngula:Prim-5, RNA in situ) PMID:18680739
- gfra1b (gdnf family receptor alpha 1b): (Pharyngula:Prim-5, RNA in situ) PMID:11237470

Further genes annotated to more specific terms (19):
bcan, gabra4, igsf21b, inab, isl1a, isl2a, isl2b, lhx4, lhx5, mnx1, mnx2b, pkd1l2a, pkd2l1, slc17a7a, sst1.1, tal2, tbx16, urp1, urp2

Structure: spinal cord interneuron
A CNS interneuron located in the spinal cord.
Identifier: ZFA:0000778
Synonyms: interneurons spinal cord
Parent terms: is a CNS interneuron; part of spinal cord
Child terms with annotated genes: CoSA (1); VeLD (18); DoLA (4); CiD (7); CiA (5); cerebrospinal fluid contacting neuron (14)
